Organism: Mus musculus
Source: Mouse Genome Informatics, Mammalian Phenotype annotations of single-gene genotypes

Genes whose perturbation gives this phenotype (1):
- Aldh1a3 (aldehyde dehydrogenase family 1, subfamily A3): Aldh1a3<tm1.1Pcn>/Aldh1a3<tm1.1Pcn> PMID:16207763

Phenotype: decreased periocular mesenchyme apoptosis
reduction in the number of cells of the periocular mesenchyme undergoing programmed cell death
Identifier: MP:0030326
Synonyms: reduced periocular mesenchyme apoptosis
Parent terms: is a decreased apoptosis; is a abnormal periocular mesenchyme apoptosis
